Diras2
Mus musculus, miEAA, miRTarBase mature

microRNAs (9):
- mmu-miR-466m-3p
- mmu-miR-3076-5p
- mmu-miR-541-5p
- mmu-miR-9-5p
- mmu-miR-137-3p
- mmu-miR-466o-3p
- mmu-miR-136-5p
- mmu-miR-19b-3p
- mmu-miR-26a-5p
